Set: MP_CHRONIC_LIVER_INFLAMMATION
Species: Mus musculus
Database: MSigDB 2026.2.Mm, Mammalian Phenotype Ontology
Description: persistent inflammatory response in the liver, often caused by persistent infection or during an autoimmune response
Exact source: MP:0031301

Members (8):
- Bccip (BRCA2 and CDKN1A interacting protein)
- Fdxr (ferredoxin reductase)
- Ifih1 (interferon induced with helicase C domain 1)
- Inha (inhibin alpha)
- Ncoa5 (nuclear receptor coactivator 5)
- Pip4k2c (phosphatidylinositol-5-phosphate 4-kinase, type II, gamma)
- Rc3h1 (RING CCCH (C3H) domains 1)
- Slc19a3 (solute carrier family 19, member 3)
